Organism: Homo sapiens
Source: MSigDB 2026.2.Hs, GO biological process

Members (71):
- ACP3 (acid phosphatase 3)
- ADORA1 (adenosine A1 receptor)
- ALOXE3 (arachidonate epidermal lipoxygenase 3)
- ANO1 (anoctamin 1)
- ARRB2 (arrestin beta 2)
- ASIC3 (acid sensing ion channel subunit 3)
- ATPSCKMT (ATP synthase c subunit lysine N-methyltransferase)
- BACE1 (beta-secretase 1)
- CARTPT (CART prepropeptide)
- CCL2 (C-C motif chemokine ligand 2)
- CCL3 (C-C motif chemokine ligand 3)
- CCN3 (cellular communication network factor 3)
- CCR2 (C-C motif chemokine receptor 2)
- CHRNA4 (cholinergic receptor nicotinic alpha 4 subunit)
- CHRNB2 (cholinergic receptor nicotinic beta 2 subunit)
- CXCL12 (C-X-C motif chemokine ligand 12)
- EPHB1 (EPH receptor B1)
- FABP5 (fatty acid binding protein 5)
- GPR171 (G protein-coupled receptor 171)
- GRM1 (glutamate metabotropic receptor 1)
- GRM5 (glutamate metabotropic receptor 5)
- HTR2A (5-hydroxytryptamine receptor 2A)
- IL10 (interleukin 10)
- IL10RA (interleukin 10 receptor subunit alpha)
- ITGA2 (integrin subunit alpha 2)
- KCNA1 (potassium voltage-gated channel subfamily A member 1)
- KCNA2 (potassium voltage-gated channel subfamily A member 2)
- KCND2 (potassium voltage-gated channel subfamily D member 2)
- KCNK4 (potassium two pore domain channel subfamily K member 4)
- MAPK3 (mitogen-activated protein kinase 3)
- MGLL (monoglyceride lipase)
- MME (membrane metalloendopeptidase)
- MMP24 (matrix metallopeptidase 24)
- MRGPRX1 (MAS related GPR family member X1)
- MRGPRX2 (MAS related GPR family member X2)
- NIPSNAP1 (nipsnap homolog 1)
- NLGN2 (neuroligin 2)
- NMU (neuromedin U)
- NTRK1 (neurotrophic receptor tyrosine kinase 1)
- NTSR1 (neurotensin receptor 1)
- OPRK1 (opioid receptor kappa 1)
- OPRL1 (opioid related nociceptin receptor 1)
- OPRM1 (opioid receptor mu 1)
- OPRPN (opiorphin prepropeptide)
- P2RX4 (purinergic receptor P2X 4)
- P2RX7 (purinergic receptor P2X 7)
- PDYN (prodynorphin)
- PENK (proenkephalin)
- PIRT (phosphoinositide interacting regulator of transient receptor potential channels)
- PNOC (prepronociceptin)
- PRDM12 (PR/SET domain 12)
- PROK2 (prokineticin 2)
- PTGES (prostaglandin E synthase)
- RETREG1 (reticulophagy regulator 1)
- SCN10A (sodium voltage-gated channel alpha subunit 10)
- SCN11A (sodium voltage-gated channel alpha subunit 11)
- SCN1A (sodium voltage-gated channel alpha subunit 1)
- SCN9A (sodium voltage-gated channel alpha subunit 9)
- SCRN3 (secernin 3)
- SLC45A4 (solute carrier family 45 member 4)
- SMR3A (submaxillary gland androgen regulated protein 3A)
- SMR3B (submaxillary gland androgen regulated protein 3B)
- SPX (spexin hormone)
- TAC1 (tachykinin precursor 1)
- TAC4 (tachykinin precursor 4)
- TMEM100 (transmembrane protein 100)
- TMEM120A (transmembrane protein 120A)
- TNF (tumor necrosis factor)
- TRPA1 (transient receptor potential cation channel subfamily A member 1)
- TRPV1 (transient receptor potential cation channel subfamily V member 1)
- ZFHX2 (zinc finger homeobox 2)

Gene set: GOBP_SENSORY_PERCEPTION_OF_PAIN
sensory perception of pain
Exact source: GO:0019233
